# Tardbp (TAR DNA binding protein)

Organism: Mus musculus
Source: TFLink, small-scale evidence

Targets (2):
- Add2 (adducin 2): inferred by curator [TRRUST]; PMID 29087512, 25602706
- Ran (RAN, member RAS oncogene family): inferred by curator [TRRUST]; PMID 29087512, 25155018
